Organism: Homo sapiens
Source: Harmonizome dataset GO Molecular Function Annotations
Set type: molecular function
Association: gene-molecular function associations from curated gene annotations
Measurement: association by literature curation

Genes (24):
KPNB1, KDELR1, TNPO2, AP2B1, PEX7, KPNA3, CABP1, BRAP, KPNA2, CEMIP, NFKBIA, PEX5L, KCNIP2, KDELR3, AP2M1, BABAM2, KDELR2, SRP68, TNPO1, PEX19, SRP14, SRP54, PEX5, KPNA1

Gene set: signal sequence binding
Interacting selectively and non-covalently with a signal sequence, a specific peptide sequence found on protein precursors or mature proteins that dictates where the mature protein is localized. (Gene Ontology, GO_0005048)
Link: http://amigo.geneontology.org/amigo/term/GO:0005048
